Organism: Mus musculus
Source: Alliance of Genome Resources disease annotations
Evidence codes: IEA electronic annotation

Associated genes (1):
- Meox1 (mesenchyme homeobox 1): implicated via orthology, IEA based on MEOX1 (Hsa)

Disease: Klippel-Feil syndrome 2
A Klippel-Feil syndrome that has material basis in homozygous mutation in the MEOX1 gene on chromosome 17q21.
Identifier: DOID:0080590
Synonyms: KFS2; Klippel-Feil syndrome 2, autosomal recessive; MEOX1-RELATED CONDITION
Parent terms: is a autosomal recessive disease; is a Klippel-Feil syndrome
